# negative regulation of microtubule polymerization (GO:0031115)

Organism: Homo sapiens
Source: miEAA, GO Annotations indirect mature

microRNAs (198):
hsa-let-7a-5p, hsa-let-7b-5p, hsa-let-7c-5p, hsa-let-7d-5p, hsa-let-7e-5p, hsa-let-7f-5p, hsa-let-7g-5p, hsa-let-7i-5p, hsa-miR-1-3p, hsa-miR-101-3p, hsa-miR-101-5p, hsa-miR-10b-5p, hsa-miR-1193, hsa-miR-1207-5p, hsa-miR-122-5p, hsa-miR-1226-3p, hsa-miR-1237-3p, hsa-miR-124-3p, hsa-miR-1246, hsa-miR-1249-5p, hsa-miR-1253, hsa-miR-125b-5p, hsa-miR-1270, hsa-miR-1271-3p, hsa-miR-128-3p,
hsa-miR-1302, hsa-miR-132-3p, hsa-miR-1343-5p, hsa-miR-143-5p, hsa-miR-147a, hsa-miR-148a-3p, hsa-miR-150-5p, hsa-miR-153-3p, hsa-miR-1909-3p, hsa-miR-1915-5p, hsa-miR-192-5p, hsa-miR-193b-3p, hsa-miR-193b-5p, hsa-miR-196b-5p, hsa-miR-210-3p, hsa-miR-211-5p, hsa-miR-2113, hsa-miR-2116-3p, hsa-miR-215-5p, hsa-miR-221-3p, hsa-miR-222-3p, hsa-miR-223-3p, hsa-miR-224-3p, hsa-miR-2276-3p, hsa-miR-2682-3p,
hsa-miR-26a-5p, hsa-miR-26b-5p, hsa-miR-27b-3p, hsa-miR-28-5p, hsa-miR-298, hsa-miR-30a-3p, hsa-miR-30a-5p, hsa-miR-30d-3p, hsa-miR-30e-3p, hsa-miR-31-5p, hsa-miR-3117-5p, hsa-miR-3122, hsa-miR-3127-3p, hsa-miR-3135a, hsa-miR-3139, hsa-miR-3148, hsa-miR-3152-5p, hsa-miR-3157-5p, hsa-miR-3160-3p, hsa-miR-3163, hsa-miR-3165, hsa-miR-320e, hsa-miR-323a-3p, hsa-miR-324-5p, hsa-miR-335-3p,
hsa-miR-335-5p, hsa-miR-34a-5p, hsa-miR-34b-3p, hsa-miR-34c-5p, hsa-miR-3609, hsa-miR-3650, hsa-miR-3662, hsa-miR-370-5p, hsa-miR-382-3p, hsa-miR-3911, hsa-miR-3913-5p, hsa-miR-3918, hsa-miR-3919, hsa-miR-3943, hsa-miR-3944-5p, hsa-miR-3974, hsa-miR-425-5p, hsa-miR-4257, hsa-miR-4297, hsa-miR-4298, hsa-miR-4323, hsa-miR-4433a-3p, hsa-miR-4434, hsa-miR-4436b-3p, hsa-miR-4458,
hsa-miR-4468, hsa-miR-4500, hsa-miR-450b-3p, hsa-miR-4512, hsa-miR-4516, hsa-miR-4531, hsa-miR-455-5p, hsa-miR-4632-5p, hsa-miR-4668-5p, hsa-miR-4683, hsa-miR-4690-3p, hsa-miR-4708-3p, hsa-miR-4713-5p, hsa-miR-4716-5p, hsa-miR-4724-5p, hsa-miR-4731-5p, hsa-miR-4756-3p, hsa-miR-4761-5p, hsa-miR-4763-3p, hsa-miR-4768-3p, hsa-miR-4768-5p, hsa-miR-4772-3p, hsa-miR-4779, hsa-miR-484, hsa-miR-488-5p,
hsa-miR-493-3p, hsa-miR-506-5p, hsa-miR-5089-5p, hsa-miR-5197-3p, hsa-miR-522-3p, hsa-miR-532-3p, hsa-miR-544a, hsa-miR-548ah-5p, hsa-miR-548ao-5p, hsa-miR-548ax, hsa-miR-548az-5p, hsa-miR-548t-5p, hsa-miR-550a-3-5p, hsa-miR-550a-5p, hsa-miR-550b-2-5p, hsa-miR-5581-5p, hsa-miR-5584-5p, hsa-miR-5585-5p, hsa-miR-5680, hsa-miR-5685, hsa-miR-5692a, hsa-miR-5703, hsa-miR-574-5p, hsa-miR-6074, hsa-miR-6081,
hsa-miR-6132, hsa-miR-620, hsa-miR-629-3p, hsa-miR-644a, hsa-miR-6513-3p, hsa-miR-6513-5p, hsa-miR-6721-5p, hsa-miR-6722-3p, hsa-miR-6728-5p, hsa-miR-6735-5p, hsa-miR-6756-3p, hsa-miR-6757-3p, hsa-miR-6769a-3p, hsa-miR-6770-5p, hsa-miR-6781-3p, hsa-miR-6797-5p, hsa-miR-6801-5p, hsa-miR-6809-3p, hsa-miR-6809-5p, hsa-miR-6833-3p, hsa-miR-6836-3p, hsa-miR-6836-5p, hsa-miR-6844, hsa-miR-6845-3p, hsa-miR-6847-5p,
hsa-miR-6867-3p, hsa-miR-6867-5p, hsa-miR-6873-3p, hsa-miR-6879-5p, hsa-miR-6880-5p, hsa-miR-7-5p, hsa-miR-708-5p, hsa-miR-7151-5p, hsa-miR-7155-5p, hsa-miR-744-5p, hsa-miR-769-3p, hsa-miR-7704, hsa-miR-7843-5p, hsa-miR-7847-3p, hsa-miR-8071, hsa-miR-877-5p, hsa-miR-892c-5p, hsa-miR-9-5p, hsa-miR-92a-3p, hsa-miR-93-3p, hsa-miR-939-5p, hsa-miR-98-5p, hsa-miR-99b-5p
